# hemarthrosis

Organism: Danio rerio
Source: Alliance of Genome Resources disease annotations
Evidence codes: IEA electronic annotation

Bleeding into the joints. It may arise from trauma or spontaneously in patients with hemophilia.

Associated genes (1):
- f8 (coagulation factor VIII, procoagulant component): implicated via orthology, IEA based on F8 (Rno)

Identifier: DOID:801
Synonyms: Hemarthroses
Parent terms: is a arthropathy; is a Hemorrhage
